# ulnar-mammary syndrome

Organism: Xenopus tropicalis
Source: Alliance of Genome Resources disease annotations
Evidence codes: IEA electronic annotation

A syndrome that is characterized by posterior limb deficiencies or duplications, apocrine/mammary gland hypoplasia and, or dysfunction, abnormal dentition, delayed puberty in males, and genital anomalies and that has material basis in heterozygous mutation in the TBX3 gene.

Associated genes (1):
- tbx3 (T-box 3): implicated via orthology, IEA based on TBX3 (Hsa), Tbx3 (Mmu)

Identifier: DOID:0060614
Synonyms: Pallister ulnar-mammary syndrome; Schinzel syndrome; ulnar-mammary syndrome of Pallister; UMS
Parent terms: is a autosomal dominant disease; is a syndrome; is a breast disease; is a Multiple Abnormalities
